Organism: Homo sapiens
Source: ChEA3 tissue library, innate immunity
Content: genes co-expressed with the factor in samples of this tissue

Co-expressed genes (300):
RP11-2L13.1, KRT8P2, CTD-2027G2.1, RP11-421B23.2, OR2T10, RP11-572C15.3, OR51A10P, PDCL2P2, RP11-756G12.1, AC007064.22, AC008834.2, P2RY10BP, RP11-12A20.11, MRM3P2, RP11-356M17.1, RP11-292K15.2, RP11-415H23.4, MTRNR2L9, RP3-419C19.3, KRT18P51, RP11-3L10.2, RP11-341D18.6, RP11-11A9.1, RP11-358N4.5, VN1R13P,
RP11-472G23.3, RP11-446P9.1, RP11-131M6.1, BNIP3P25, AP000445.2, LSM3P5, ATOH7, HAO2, SLC25A38P1, RP11-317F20.2, RP11-561N12.8, CEP85L, GPR32P1, NTF6A, RPL37P15, SCGB2B3P, UQCRBP2, SSXP10, KRT18P21, SLC35G4, PASD1, TPRX2, COX7B2, MYH1, RP11-69M1.4,
CFAP20, TBCAP3, TRPC7, RP11-10F11.2, AC011530.4, AKAP17BP, KCTD8, MRPS15P1, TRIM55, TNFRSF10D, CLDN2, NAALAD2, RPL23AP80, TMSB4XP1, IL31, RNFT1P3, RP11-357G3.1, LYPLA1P1, RP11-552E4.3, AC010731.4, CATSPER4, HMGB1P20, FOXJ1, CTC-295J13.3, RP11-114H24.2,
CST1, RP11-1113L8.6, OR5AU1, NUTM2F, VMO1, RP11-296I10.5, OR7E136P, RPSAP44, CYP2U1, FNDC7, ASNSP4, USP8P1, RRN3, KCTD4, WASHC2A, KRT16P4, GPR22, ELOVL4, PYY, PCDH19, S100A14, RNASEH1P1, ZKSCAN8P2, MYH2, HOXC13,
FGF2, GH1, EDA2R, MTND4LP1, RMND5A, SLC25A52, WNT11, RP11-2C24.5, CTD-2525I3.8, RP11-40H19.1, CTC-436P18.5, CEP162, RAI2, NPIPB7, FABP12, GET4, LRRC9, AFF4, SPPL3, IRS4, MTCO3P19, CAMSAP3, SNAPC1, ZNF887P, NPY1R,
PLK2, JMY, WASHC2C, PPM1D, RSRC2, CFAP210, SOST, RP11-752G15.4, BHLHA15, SRD5A2, SLC25A20P1, TRIM75, YTHDF1, RP11-339B9.1, MRPS31P2, RP11-224O19.4, RP11-136G2.1, VXN, ARL5AP3, ZNF322, RP11-506H20.2, RHEBP2, EEF1GP7, POLR2A, RP11-822E23.3,
EFNA3, EPC1, RP11-1114A5.6, GAST, PUM1, EIF4A2, GPR179, ARSH, H3P36, RSPH4A, SLC6A15, RIPPLY2, RP11-277E18.2, ZNF721, SPACA4, PCDHAC1, GOLGA6A, CCNG2P1, OR6E1P, ATF4P4, CUL3, ARHGAP42P1, CTD-2542C24.14, GPRC5C, HSFY3P,
AL162151.3, PWWP3B, RP4-725K1.1, RP11-14I17.1, HSPA4, DNAJA1, POU1F1, HSPH1, HRK, TINCR, PIWIL2, KRT8P23, LGR5, HLA-DRB8, CTB-60B18.22, CLTRN, HLF, YTHDF3, RPL30P5, SCAND3, TRIM64EP, CREBRF, CTB-134H23.2, TRA2A, TAF7L,
MSX2, LIN52, IP6K3, AVPR1A, UCP1, DNAJC6, KRT18P28, SNIP1, TUFT1, RP11-175I6.1, MAGEB17, HSP90AB2P, PPP4R3A, TPTE2, GRIN2C, TRIAP1, MAP7D2, KRT18P17, YTHDC1, C3orf36, COX11P1, LMTK2, AC006486.9, RPL13AP17, RP11-592P9.3,
MEX3C, U82670.9, NPIPB6, CFAP53, METAP2, CRY1, KRTAP5-8, IQCJ-SCHIP1, HCG4P3, HNRNPH3, FBXW7, RP11-35N6.6, DNAH10, SETP21, KIDINS220, KLHL15, C2orf66, ANKRD31, LRRC37B, HNRNPM, AC104698.2, RANP4, IGBP1P5, VWA3A, JPH1,
ELAVL3, GRID1, ATF7IP, RP1-139D8.6, ZBTB11, NPIPA2, PFN1P4, HOOK1, RRAGB, C1orf116, UBR1, CCDC144NL, OPALIN, CIART, HSPD1P15, RCBTB1, TMEM151B, RBM24, MATCAP2, ABCC12, ZNF644, SREK1, RP11-358N4.6, RP11-45D17.1, NPAS4,
ENTPD3, FGF18, PTP4A2P1, PFN1P9, KIAA0753, ADAMTS20, TVP23C, OR11G1P, RP11-545M17.2, RP11-287D1.3, RCHY1, HSD3BP2, FNIP1, RP11-325P15.2, SETP7, ARID4B, TCEAL6, NOAZFP, IKZF5, HS6ST2, EIF3A, BAAT, ANKRD26P1, TMPRSS9, S100A11P2

Transcription factor: SRY (sex determining region Y)
